Gene list: phagocytosis
Species: Homo sapiens
Database: Harmonizome dataset GO Biological Process Annotations 2015
Description: An endocytosis process that results in the engulfment of external particulate material by phagocytes. The particles are initially contained within phagocytic vacuoles (phagosomes), which then fuse with primary lysosomes to effect digestion of the particles. (Gene Ontology, GO_0006909)
Link: http://amigo.geneontology.org/amigo/term/GO:0006909
Set type: biological process

Genes (50):
ABCA7, ABL2, ADORA1, ADORA2A, ALOX15, ANXA11, ANXA3, AXL, CD14, CD302, CD36, CD93, CDC42SE1, CDC42SE2, CDC7, CEACAM4, CEBPE, CORO1A, CORO1C, CSNK1A1, CSNK1A1L, ELANE, ELMO3, ELMOD1, ELMOD2,
ELMOD3, GAS6, GATA2, ICAM5, IRF8, ITGAV, LRP1, MARCO, MERTK, NR1H3, PDIA6, PECAM1, PIP5K1A, PIP5K1C, PLD4, RARA, SCFD1, SLC11A1, TGM2, TUB, TULP1, TUSC2, TXNDC5, TYRO3, UNC13D
